Organism: Homo sapiens
Source: Alliance of Genome Resources disease annotations
Evidence codes: IAGP association of genotype and phenotype

Associated genes (1):
- RAB39B (RAB39B, member RAS oncogene family): implicated, IAGP

Disease: Waisman syndrome
A syndrome characterized by delayed psychomotor development, impaired intellectual development, and early-onset Parkinson disease that has material basis in hemizygous or homozygous mutation in the RAB39B gene on chromosome Xq28.
Identifier: DOID:0111781
Synonyms: basal ganglia disorder with mental retardation; Basal Ganglion Disorder With Mental Retardation; BGMR; early-onset parkinsonism-intellectual disability syndrome; early onset parkinsonism with mental retardation; Laxova Brown Hogan syndrome
Parent terms: is a early-onset Parkinson's disease; is a X-linked recessive disease; is a intellectual disability; is a syndrome; is a basal ganglia disease
